NCKAP5 (Homo sapiens): relations recorded in curated interaction databases

NCKAP5 interacts with ABL1 (IntAct) [PMID 17474147]; AGAP1 (BioGRID) [PMID 33961781]; AGAP3 (BioGRID) [PMID 33961781]; ANKRD26 (BioGRID) [PMID 33961781]; APBB1 (IntAct) [PMID 24284412]; APC (IntAct/BioGRID) [PMID 20936779, 33961781]; ARMC8 (BioGRID) [PMID 33961781]; BRCA2 (BioGRID) [PMID 27433848]; CARM1 (BioGRID) [PMID 33961781]; CEP164 (BioGRID) [PMID 33961781]; CEP350 (BioGRID) [PMID 33961781]; DISC1 (IntAct) [PMID 31413325]; FBXO45 (BioGRID) [PMID 33961781]; FIGNL1 (BioGRID) [PMID 33961781]; FYN (IntAct) [PMID 17474147]; GRB2 (IntAct) [PMID 17474147]; HECW2 (BioGRID) [PMID 24163370]; HERC2 (BioGRID) [PMID 33961781]; KHDRBS1 (IntAct/BioGRID) [PMID 30021884]; KIF3B (BioGRID) [PMID 33961781]; KIF3C (BioGRID) [PMID 33961781]; KIFAP3 (BioGRID) [PMID 33961781]; KNSTRN (BioGRID) [PMID 33961781]; MAEA (BioGRID) [PMID 33961781]; MAPRE3 (BioGRID) [PMID 34079125].
NCKAP5 interacts with MCM10 (BioGRID) [PMID 33961781]; NCK1 (IntAct/BioGRID/HPRD) [PMID 9344857, 17474147, 33961781]; NCKAP5L (BioGRID) [PMID 33961781]; NEURL4 (BioGRID) [PMID 33961781]; NRIP1 (IntAct) [PMID 35914814]; SMYD2 (BioGRID) [PMID 33961781]; TRAF3 (BioGRID) [PMID 33961781]; TRIM37 (BioGRID) [PMID 33961781]; VAV2 (IntAct/BioGRID) [PMID 18654987]; VIRMA (BioGRID) [PMID 29507755]; ZNRF2 (BioGRID) [PMID 33961781].